Gene list: TRIAMTERENE
Species: Homo sapiens
Database: Harmonizome dataset DGIdb Drug Targets 2026
Link: https://dgidb.org/results?searchType=drug&searchTerms=TRIAMTERENE
Set type: drug
Association: protein-drug associations by data aggregation and curation
Measurement: association by data aggregation

Genes (18):
- SCNN1A (sodium channel epithelial 1 subunit alpha)
- SCNN1D (sodium channel epithelial 1 subunit delta)
- SCNN1B (sodium channel epithelial 1 subunit beta)
- SCNN1G (sodium channel epithelial 1 subunit gamma)
- TH (tyrosine hydroxylase)
- HSPB1 (heat shock protein family B (small) member 1)
- GAA (alpha glucosidase)
- THRB (thyroid hormone receptor beta)
- PPARD (peroxisome proliferator activated receptor delta)
- HIF1A (hypoxia inducible factor 1 subunit alpha)
- JAK2 (Janus kinase 2)
- ESR1 (estrogen receptor 1)
- HSD17B10 (hydroxysteroid 17-beta dehydrogenase 10)
- IDH1 (isocitrate dehydrogenase (NADP(+)) 1)
- TP53 (tumor protein p53)
- CYP1A2 (cytochrome P450 family 1 subfamily A member 2)
- NFE2L2 (NFE2 like bZIP transcription factor 2)
- AR (androgen receptor)
